Compound: MINOCYCLINE HYDROCHLORIDE
Species: Homo sapiens
Database: DSigDB
Evidence: approved drug, PubChem bioassay activity

Targets (4):
- ABCB1 (ATP binding cassette subfamily B member 1)
- AHR (aryl hydrocarbon receptor): AhR Potency (uM) 5.24314 uM; Potency 7.6959 uM
- AR (androgen receptor): Ratio Potency (uM) 10.5495 uM; Potency 15.4845 uM; Potency 29.8493 uM
- TDP1 (tyrosyl-DNA phosphodiesterase 1): Potency 6.5131 uM; Potency 14.9631 uM; Potency 21.136 uM
